Organism: Homo sapiens
Source: ChEA3 tissue library, pancreas
Content: genes co-expressed with the factor in samples of this tissue

Co-expressed genes (300):
CYP4V2, UNC79, COG6, EYA3, SYNJ2BP, SCN3B, ZNF843, FITM2, ESRRG, ENAM, TMOD2, STXBP6, SLC25A53, TMEM236, RP11-554D14.4, SDHC, PABPC1P4, VWA5A, TSPYL3, PGR, PREPL, IFT46, LONP2, TRIM69, ZFP3,
KCNC1, CSRNP3, CLOCK, DIRAS2, RAB3GAP2, TOM1L1, CTXND1, FRRS1L, HTR1F, MTMR7, NMNAT2, PDE3B, A1CF, ZNF619, KCNJ8, RGS7, DDX25, SGPP2, SIK2, ZSWIM5, SDR42E1, APH1B, MANSC1, AP3S2, ELAPOR1,
TMEM260, ZNF252P, TTC39A, RAB3C, SERPINA10, LEPROTL1, ADGRG5, PEG3, EHHADH, THNSL1, WDR5B, ZKSCAN7, GPR119, AKAP11, PAK3, FNDC3A, MLIP, SLC25A30, TIMM10B, NSUN4, MIGA1, PEG10, RP11-586D19.1, WDR7, TTC39B,
IGIP, USO1, TNR, FGF12, ASTN1, TMED8, HSD3BP5, HS6ST3, SLC38A4, CREB3L2, RASGRF1, TMEM178B, NRCAM, SLC35A5, SSBP2, ST18, PARM1, SLC16A9, SENP8, INA, KCTD21, ST8SIA3, VSNL1, PDE4DIP, CTA-246H3.8,
RAB29, BTRC, ZNF630, PEX11A, PAFAH2, MYO16, NRXN1, NSF, ATP9A, RP11-266K4.1, ATF7, PTPN3, GABRB3, KSR2, PCCA, KCNJ6, SSR1, DNAJC6, ARMH4, ATP10D, TRIQK, ATP6V1D, CHM, ARHGEF9, SCRN3,
PLPPR4, SEPTIN3, ASB8, HMGB1P47, APPBP2, MYO3A, MAB21L1, TBC1D30, MMAA, ETV1, RAP1A, OR8T1P, SLC7A2, ARL1, MEGF9, CHST9, SEMA5A, ZFYVE9, GRK3, SRBD1, YIPF6, DHFR2, NR3C2, FAM120C, PAPPA2,
RAB3B, FAM161B, DNAJC18, FBXL4, KCND3, CEPT1, CACNA1D, NOL4, KCNN3, NCAM1, ZNF641, OXGR1, KLHL42, IFT38, GPHN, TEX2, DET1, GAD2, C11orf52, RP11-249L12.1, VPS37A, OTUD7A, ANKEF1, CEP126, TMEM168,
CPNE3, PLCXD3, TRIM2, RIMKLA, AC026369.1, SEC23B, STXBP1, ALDH9A1, EXD2, SEC14L6, GOLPH3L, COBLL1, DISP1, SPG11, UEVLD, MR1, STXBP4, MBOAT4, OR7E47P, HSD3B2, NAV1, SLC30A8, PPP2R2B, KIFAP3, AK7,
FRY, MTNR1B, APC, ABCC9, NBEA, MAP3K15, DCAF10, ENPP2, NRG4, SEC31A, STK32A, NCMAP, PPP3CB, RP11-327P2.7, PTGDR2, FPGT, CERS6, UTP14C, GPR61, CYB561D1, MEIS2, GRIK2, ANGEL1, NLGN1, AP1G1,
LRRTM2, BIVM, ABAT, SKIC3, FGF9, SLC33A1, DPH5, PTGR2, ZNF616, ADGRG2, CPNE4, RABL3, ENPP1, RAB9B, RIC8B, PIAS1, IRAK4, RCAN3, UPP2, RCBTB2, THAP6, SLC16A12, SLC8A3, CHRNB2, JAKMIP2,
SLC25A51, SEC11A, ATG2B, MBD5, AKAP3, MAPK10, WNK3, G6PC2, RP11-460G11.2, CEP104, ADCY1, CNTN4, AKAP6, KIAA0319, GOLGA8CP, DBT, SNX19, AC104978.1, UNC80, KLHL8, GCNT4, SLC16A7, NR1H4, SLITRK1, RASGRP1,
KLHL41, DENND4C, ARFGEF3, LONRF2, TNKS, ELMO1, PRLR, SOX5, ATF6, NFASC, CDON, MAP2, PKNOX1, GALNT13, HCN4, GAS2, GPR75, PAPSS2, TBC1D5, FAP, PPIP5K1, DACH1, PRLHR, BTF3P14, STAM2

Transcription factor: HOMEZ (homeobox and leucine zipper encoding)
